Organism: Homo sapiens
Source: GeneSigDB
Tissue: Stem Cell
Study organism: Human
Platform: CodeLink_UniSet_Human_I_Bioarray
Source paper: PMID 18332912, Table21

Genes (49):
VPS53, DLG2, EIF4ENIF1, ADCK1, TLE3, VAV1, LRRC4C, MEIS1, TPD52L2, RAB40C, PLEKHB1, PPP1R3C, SCN2B, CHST5, H2BC3, RASSF2, CANX, CD3D, TAL2, MRPL19, EPC2, ATP5F1A, CDK6, BMP5, JAKMIP2,
ZNF585B, CCDC6, TICAM2, SULT1E1, ZNF430, EEF2K, CDH19, AGPAT1, LRRC27, ACAP3, MID1IP1, CTIF, METTL14, RNF144A, NCALD, CNOT9, ACBD5, CADM3, PRELID2, PLA2G2F, BTBD10, ADPRS, CCDC181, PTDSS1

Signature: StemCell_Oh08_58genes
Table 2 Differentially expressed genes in chronic GVHD patients The score represents the results of a statistical test by the SAM to evaluate the difference in expression between non-GVHD and GVHD specimens. The fold change is the ratio of average expression values of non-GVHD specimens to those of GVHD specimens. A positive and negative score indicates upregulation and down-regulation in the GVHD specimens  respectively. Full list of the SAM result is in the supplementary data.
